Organism: Schizosaccharomyces pombe
Source: PomBase single-locus phenotype annotations

Genes whose perturbation gives this phenotype (6):
- atf1 (Atf-CREB family transcription factor Atf1): atf1::ura4 (disruption, cell growth assay) PMID:9135083
- med18 (mediator complex subunit Med18): sep11-556 (unknown, Not assayed or wild type, cell growth assay) PMID:10392445
- med31 (mediator complex subunit Med31): sep10-412 (unknown, Not assayed or wild type, cell growth assay) PMID:10392445
- med8 (RNA polymerase II mediator complex subunit Med8): sep15-598 (unknown, Not assayed or wild type, cell growth assay) PMID:10392445
- pht1 (histone H2A.Z-like protein Pht1): pht1delta (deletion, cell growth assay) PMID:7808414
- spt8 (SAGA complex subunit Spt8): sep9-307 (partial_nucleotide_deletion, Not assayed or wild type, cell growth assay) PMID:10392445

Phenotype: resistance to heat shock during nitrogen starvation
A cell phenotype in which cells show decreased sensitivity to heat shock, when the cell is also subject to nitrogen starvation. Heat shock is a form of heat stress in which cells are briefly exposed to a very high temperature.
Identifier: FYPO:0002047
Synonyms: increased cell population growth during cellular response to heat shock during nitrogen starvation; increased growth during cellular response to heat shock during nitrogen starvation; resistance to heat shock during nitrogen depletion; resistance to heat shock during nitrogen deprivation; resistant to heat shock during nitrogen starvation
Parent terms: is a resistance to heat shock
